Megalencephaly-severe kyphoscoliosis-overgrowth syndrome
Homo sapiens, Orphanet rare diseases and associated genes

A rare genetic multiple congenital anomalies/dysmorphic syndrome characterized by overgrowth and macrocephaly with megalencephaly apparent at birth, global developmental delay, intellectual disability, and dysmorphic facial features (including frontal bossing, long face, sparse eyebrows, hypertelorism, downslanting palpebral fissures, and prognathism). Patients may exhibit tall stature with dolichostenomelia, arachnodactyly, kyphoscoliosis, and joint laxity, as well as neurologic manifestations, such as hypotonia, gait ataxia, or seizures. Brain imaging may show increased white matter volume, thick corpus callosum, or small cerebellum.

Identifier: ORPHA:457359
Parent terms: is a Overgrowth syndrome; is a Multiple congenital anomalies/dysmorphic syndrome-intellectual disability; is a Genetic multiple congenital anomalies/dysmorphic syndrome-intellectual disability

Associated genes (1):
- HERC1 (HECT and RLD domain containing E3 ubiquitin protein ligase family member 1): disease-causing germline mutation(s) (loss of function), PMID:26138117 PMID:27108999
